Transcription factor: ZNF329 (zinc finger protein 329)
Species: Homo sapiens
Database: ChEA3 tissue library, heart
Content: genes co-expressed with the factor in samples of this tissue

Co-expressed genes (300):
PIK3R4, ESCO1, ZFYVE9, CDK13, ZNF776, RBAK, MAPK8, ARFGEF1, SENP5, ZNF426, SUDS3, POLR2B, PPP4R3A, BMPR1A, ZW10, ZNF616, ZNF606, PPP4R1, ZNF669, VPS54, ZNF12, SS18, ARMCX5, ZFR, PWWP2A,
DHX8, TP53BP1, NCBP1, ICE1, ZNF627, RYK, FOCAD, ZSCAN12, CRNKL1, AASDH, ZNF644, THAP12, SMU1, ZNF551, FAN1, SIKE1, SLC30A6, MLH3, THUMPD1, ZNF594, POLR2D, UIMC1, ZNF623, ZNF432, EXOSC2,
ICE2, IREB2, PIK3C3, ULK2, ZCCHC4, SF3B1, CMTR2, VIRMA, SCAF8, NBAS, SRBD1, ELF2, GPALPP1, ZKSCAN5, ZNF518B, METTL2A, ZNF268, RLF, NUFIP2, FBXO34, SMAD5, CHD8, SPATA7, APPBP2, NUP98,
WDR48, ZNF510, DENND4C, LRP6, ZNF138, ATF2, INTS2, DDX50, ZBTB5, TADA2A, ARMC8, STAG1, JMJD1C, NUP58, CAPN7, PALS1, RP11-437B10.1, ZBTB1, SETDB1, DESI2, ZNF250, BLTP3B, ZNF317, LMBR1, WDR20,
AKAP10, PRORP, TBC1D5, SETX, TBCCD1, MED17, ZFP62, BTBD7, RANBP2, GEMIN5, ATP11B, ZNF33A, HEATR6, NAA35, USP32, TNKS2, MAGI3, CDKAL1, ATF7IP, CCNT2, ZNF836, TNKS, KMT5B, MTMR4, ZNF230,
UBR5, ZNF14, COG3, HECTD1, ZFYVE16, NUDT21, MALT1, ZNF595, ZNF197, ZNF17, ZNF35, UBXN7, ZNF16, KCTD3, VHL, RSPH3, TPP2, CDC23, ACTR8, BTAF1, CENPC, TCF12, WDR35, ZSCAN29, SPIN1,
GDAP2, TRNT1, MORC3, ALG9, RAPGEF6, MINDY3, ITCH, ZNF84, COA7, TRMT11, APAF1, CAMSAP2, N4BP1, ZNF451, DHX40, DOP1A, ZFP82, ZNF823, DCLRE1A, TTC17, ZNF146, PPIL3, MAP3K2, SRFBP1, PIBF1,
APC, LIN54, ZBTB34, MPHOSPH9, SCAF11, ZNF737, MED23, MAP3K7, FAM135A, ETAA1, ANGEL2, CEP57, TRAPPC8, S100PBP, ZNF318, ZNF614, SMAD2, TMEM184C, ZKSCAN3, IFT88, WDR75, ELMOD2, KBTBD2, SPG11, CHD6,
MKLN1, NSD3, UBTD2, USP1, POGK, NBN, USP9X, MAN1A2, PDS5B, TAF2, GSTCD, SPAG9, RPS6KC1, ZFP37, ZDHHC17, YEATS2, OTULIN, ZNF740, NHLRC3, CLTC, MIB1, ARHGAP12, EXOC1, ZNF184, RBSN,
ZNF841, ZNF480, KLF12, RBBP9, TBC1D31, PANK3, GPATCH2, ZNF721, ZNF615, GON4L, LPIN2, ZBTB33, KIAA1143, OSBPL9, ZNF81, STK3, NOC3L, TRIM37, KLHL9, AHCTF1, TASOR, DZIP3, RELCH, NAPB, ZNF527,
EXOC2, RNGTT, ZNF788P, ZNF394, RBBP5, SCYL3, TTC27, TOPBP1, DNAJC14, MTNAP1, XPO1, ZSCAN26, LTN1, PTAR1, OSBPL8, EMSY, ZBTB6, SETD2, ZMYM1, PURB, MAP2K4, MIA3, ATM, ANAPC1, ZSCAN25,
RBM12, CKAP5, RNF170, ZDBF2, ERCC6L2, GTF2H3, TTI1, NEK1, LEMD3, MIER3, CEP350, ACACA, CRCP, NPHP3, UGGT1, USP8, INVS, WDR19, SELENOI, TCEANC2, U2SURP, ZNF180, PHF20, AMER1, POFUT3
